# West nile encephalitis

Organism: Homo sapiens
Source: Enrichr library Rare Diseases AutoRIF Gene Lists
Set type: genes associated with a disease
Resource: https://amp.pharm.mssm.edu/geneshot/

Genes (107):
- ABO (ABO, alpha 1-3-N-acetylgalactosaminyltransferase and alpha 1-3-galactosyltransferase)
- ACE (angiotensin I converting enzyme)
- AFP (alpha fetoprotein)
- AGA (aspartylglucosaminidase)
- ARC (activity regulated cytoskeleton associated protein)
- AXL (AXL receptor tyrosine kinase)
- BCL2 (BCL2 apoptosis regulator)
- C3 (complement C3)
- C5 (complement C5)
- C6 (complement C6)
- CAPS (calcyphosine)
- CASP1 (caspase 1)
- CASP3 (caspase 3)
- CASP8 (caspase 8)
- CCL2 (C-C motif chemokine ligand 2)
- CCL3 (C-C motif chemokine ligand 3)
- CCL4 (C-C motif chemokine ligand 4)
- CCL5 (C-C motif chemokine ligand 5)
- CCR2 (C-C motif chemokine receptor 2)
- CCR5 (C-C motif chemokine receptor 5)
- CD19 (CD19 molecule)
- CD4 (CD4 molecule)
- CD40 (CD40 molecule)
- CD68 (CD68 molecule)
- CD69 (CD69 molecule)
- CD80 (CD80 molecule)
- CD86 (CD86 molecule)
- CFP (complement factor properdin)
- CIC (capicua transcriptional repressor)
- CPE (carboxypeptidase E)
- CRP (C-reactive protein)
- CSF1 (colony stimulating factor 1)
- CSF1R (colony stimulating factor 1 receptor)
- CXCL1 (C-X-C motif chemokine ligand 1)
- CXCL10 (C-X-C motif chemokine ligand 10)
- CXCL9 (C-X-C motif chemokine ligand 9)
- CXCR3 (C-X-C motif chemokine receptor 3)
- FAS (Fas cell surface death receptor)
- FOXP3 (forkhead box P3)
- GALE (UDP-galactose-4-epimerase)
- GAN (gigaxonin)
- GPI (glucose-6-phosphate isomerase)
- HLA-A (major histocompatibility complex, class I, A)
- HLA-B (major histocompatibility complex, class I, B)
- HLA-DRB1 (major histocompatibility complex, class II, DR beta 1)
- ICAM1 (intercellular adhesion molecule 1)
- ICAM3 (intercellular adhesion molecule 3)
- IDS (iduronate 2-sulfatase)
- IFIH1 (interferon induced with helicase C domain 1)
- IFIT2 (interferon induced protein with tetratricopeptide repeats 2)
- IFNAR1 (interferon alpha and beta receptor subunit 1)
- IL10 (interleukin 10)
- IL17C (interleukin 17C)
- IL6 (interleukin 6)
- INVS (inversin)
- IRF1 (interferon regulatory factor 1)
- IRF3 (interferon regulatory factor 3)
- IRF7 (interferon regulatory factor 7)
- ISG15 (ISG15 ubiquitin like modifier)
- ITCH (itchy E3 ubiquitin protein ligase)
- KDR (kinase insert domain receptor)
- KIT (KIT proto-oncogene, receptor tyrosine kinase)
- KY (kyphoscoliosis peptidase)
- LBP (lipopolysaccharide binding protein)
- MAK (male germ cell associated kinase)
- MAL (mal, T cell differentiation protein (MAL blood group))
- MARCO (macrophage receptor with collagenous structure)
- MARS1 (methionyl-tRNA synthetase 1)
- MAVS (mitochondrial antiviral signaling protein)
- MIA (MIA SH3 domain containing)
- MSN (moesin)
- MX1 (MX dynamin like GTPase 1)
- MYD88 (MYD88 innate immune signal transduction adaptor)
- NLRP3 (NLR family pyrin domain containing 3)
- OAS1 (2'-5'-oligoadenylate synthetase 1)
- OAS2 (2'-5'-oligoadenylate synthetase 2)
- OAS3 (2'-5'-oligoadenylate synthetase 3)
- OASL (2'-5'-oligoadenylate synthetase like)
- PALM (paralemmin)
- POLE (DNA polymerase epsilon, catalytic subunit)
- POR (cytochrome p450 oxidoreductase)
- PRKN (parkin RBR E3 ubiquitin protein ligase)
- PRNT (prion locus lncRNA, testis expressed)
- REN (renin)
- RHO (rhodopsin)
- RIGI (RNA sensor RIG-I)
- S100B (S100 calcium binding protein B)
- SARS1 (seryl-tRNA synthetase 1)
- SFN (stratifin)
- SOCS1 (suppressor of cytokine signaling 1)
- SP2 (Sp2 transcription factor)
- SP4 (Sp4 transcription factor)
- SRI (sorcin)
- STAR (steroidogenic acute regulatory protein)
- STAT1 (signal transducer and activator of transcription 1)
- STAT2 (signal transducer and activator of transcription 2)
- TANK (TRAF family member associated NFKB activator)
- TAT (tyrosine aminotransferase)
- TBK1 (TANK binding kinase 1)
- TERT (telomerase reverse transcriptase)
- TLE5 (TLE family member 5, transcriptional modulator)
- TLR3 (toll like receptor 3)
- TLR7 (toll like receptor 7)
- TNF (tumor necrosis factor)
- TYK2 (tyrosine kinase 2)
- UBC (ubiquitin C)
- XRN1 (5'-3' exoribonuclease 1)
